Intraspinal Neoplasm
Homo sapiens, DisGeNET, all sources

UMLS: C3887662
Class: Neoplastic Process

Score below 0.1, mostly text-mined (14):
- ARSA (arylsulfatase A)
- BMP2 (bone morphogenetic protein 2)
- CSF2 (colony stimulating factor 2)
- FOXG1 (forkhead box G1)
- GFAP (glial fibrillary acidic protein)
- LAMC2 (laminin subunit gamma 2)
- MDM4 (MDM4 regulator of p53)
- ABCC1 (ATP binding cassette subfamily C member 1 (ABCC1 blood group))
- MSH3 (mutS homolog 3)
- PDGFB (platelet derived growth factor subunit B)
- SMUG1 (single-strand-selective monofunctional uracil-DNA glycosylase 1)
- PLA2G15 (phospholipase A2 group XV)
- ACSS2 (acyl-CoA synthetase short chain family member 2)
- ACCS (1-aminocyclopropane-1-carboxylate synthase homolog (inactive))
